# Pgrmc2

Organism: Mus musculus
Source: miEAA, miRTarBase mature

microRNAs (4):
mmu-miR-17-5p, mmu-miR-24-3p, mmu-miR-26a-5p, mmu-miR-7b-5p
